# detoxification of nitrogen compound

Organism: Aspergillus nidulans FGSC A4
Source: Gene Ontology annotations
Aspect: biological process
Evidence codes: IDA direct assay; IMP mutant phenotype

Any process that reduces or removes the toxicity of nitrogenous compounds which are dangerous or toxic. This includes the aerobic conversion of toxic compounds to harmless substances.

Genes annotated directly (1):
- ANIA_05696: involved in, IDA PMID:23955366; IMP PMID:23955366

Further genes annotated to more specific terms (2):
ANIA_03522, fhpA

Identifier: GO:0051410
Synonyms: detoxification of nitrogenous compound
Parent terms: is a detoxification; part of response to nitrogen compound
Child terms with annotated genes: cellular detoxification of nitrogen compound (2)
